Organism: Mus musculus
Source: ChIP-Atlas target genes
Method: ChIP-seq peaks within 1 kb of the transcription start site, averaged over public experiments; at most 1,000 genes are listed

Genes ranked by mean peak score (1000):
Srp19, Tmem39a, Sec24c, Lrrc59, Arf1, Gmppa, Rbsn, Rab33b, Tmed2, Sec31a, Ppan, Mlec, Sec24a, Tbrg1, Zfpl1, Cdca5, Nktr, Heatr5a, Ube2g2, Uso1, G3bp2, Snd1, Rab1a, Eprs1, Copb2,
Cdk7, Sec13, Anapc5, Sec61a1, Ptbp1, Gfpt1, Sec22b, Tmed9, Acbd3, Gorasp2, Mrpl17, Mettl1, Eef1akmt3, Arcn1, Eif3a, Golga3, Sec23a, Ggcx, Tmem214, Nup107, Slc39a13, Cltc, Prrc1, Morf4l2, Golga5,
Pdia5, Eri3, Bet1l, Rab5a, Scfd1, Kdelr2, Ikbip, Apaf1, Arfgap1, Zc3h11a, Zbed6, Tgds, Arhgef1, Copg1, Pofut2, Cog3, H2-DMa, Brd2, Clptm1l, Ptov1, Ost4, Septin2, Hnrnpdl, Hdlbp, Enoph1,
Ncstn, Copa, Calu, Ric8a, Tmed3, Surf4, Stkld1, P4hb, Sec23ip, Yipf5, Pgghg, Mon2, Mrps28, Ascc3, Nsun6, Arl5b, Cops7a, Golga4, Spty2d1, Srpra, Foxred1, 2410002F23Rik, Fam114a1, Osbp, Tedc1,
Tmf1, Fastk, Stt3a, Kat8, Mettl23, Sfi1, Selenos, Npas4, Arf4, Asph, Tmem248, Copb1, Cep41, Ehd1, Nfxl1, Tvp23b, Jtb, Rab2a, Dad1, Abhd4, Rack1, Snrnp35, Snx18, Anxa5, 1810062G17Rik,
Arfip1, Slc30a5, Ddx49, Cope, Pdxdc1, Mpv17l, Recql, Golt1b, Tbrg4, Rmnd1, Dcph1, Nudcd1, Eny2, Ufsp2, Cfap96, Ppib, Tasor2, Tfg, Unc50, Coa5, BC003965, Mia3, Ubfd1, Ears2, Usp16,
Dnajc25, Dap, Harbi1, Atg13, Gmppb, Cdk5rap3, Sec24d, Zfp142, Bcs1l, Aldh18a1, Ssr1, Pbdc1, Slc39a7, Rxrb, Cdk11b, Cul7, Yipf6, Rnf7, Mydgf, Cct2, Prpf3, Ssr3, Rer1, Morn1, Nelfa,
Rpl37, Polr3d, Timm10b, Arfip2, Josd2, Zfp260, Trmt61a, Noazfp, Stx18, Chpf2, Zfp9, Ufl1, B4galt7, Ppp1r11, Npc1, Xpc, Sugct, Mplkip, Lsm3, Top3b, Rps3a1, Ddost, Gosr2, Gabpb2, Mvb12a,
Entpd7, Tbc1d23, Ccdc15, Zscan25, Slc35e1, Kdelr3, Srsf6, Serp1, Eif2a, Tmem165, Sar1a, Nolc1, Cdc16, Ift46, Prorsd1, Cimip4, Selenok, Trpc4ap, Gne, Copz1, Son, Gart, Jrk, Tssc4, Ap1g1,
Cwc22, Cox18, Gm4925, Cacng2, Arl1, Mphosph6, Rint1, Snap23, Rad1, Brix1, Ddb1, Tsr1, Sgsm2, Cand1, Ostc, Tln1, Creb3, Copz2, Wdr45b, Yipf3, Polr1c, Ranbp2, Pemt, Ier3ip1, Tmem230,
Vamp2, Tsga10, Nme1, Fntb, Timmdc1, Srsf11, Ogfod2, Khdrbs1, Aspscr1, Uap1, Tmem97, Ckap4, Tpr, Odr4, Xrcc4, Tmem167, Mrpl21, Lysmd3, Ighmbp2, Tm9sf4, Gal3st2c, Mrpl12, Fam227b, Dtwd1, Dguok,
Wdr90, Tmem263, Fhl4, Eif2ak3, Chid1, Tm9sf3, Morf4l1, Glra1, Prkag1, Sh3gl1, Ykt6, Tm9sf1, Atg5, Sec16a, Fam98a, Gpatch8, Nol12, Tnfaip1, Ift20, Drg2, Serf2, Kdm5a, Eef1ece2, Eef1akmt4, Alg3,
Stx5a, Tex54, Trip11, Gbf1, Cipc, Scyl1, Lman1, Dhx33, Gcn1, Inhbe, Alg6, Psmb2, Stk32c, Lrrc27, Rpl27, Eaf2, Nras, Dym, Sf3b5, Slc33a1, Rps29, Pycr1, Pcbp2, Dhx8, Akr1a1,
Psmd3, Ddx50, Agbl5, Spryd3, Kdelr1, Tcf3, Coa8, Capza1, Bag5, Trim46, Pccb, Krtcap2, Cant1, Yif1b, Eef1g, Dynlt2a2, Dynlt2a3, Arf6, Fbxw8, Mtg1, Tmem42, Cpsf1, Gar1, Ufm1, Rbm39,
Thnsl1, Enkur, AY761185, Faf1, Asmt, Tcte3, Ermardl1, Rabif, Rasal2, Pten, Mettl25, Ccdc59, Sar1b, Carm1, Mat2b, Maged1, Foxj1, Atf4, Rps20, Ermardl2, Arfgef3, Ncbp2, Ncbp2as2, Usp36, Gspt1,
Ndel1, Zfp687, Tmed7, Eif1a, Crls1, Cacybp, Atxn2l, Scgb1b30, Sde2, Yipf2, Usp48, Timm29, Hjurp, A730008H23Rik, Rabl6, Rps26, Polr3b, Phf5a, Aco2, Rpl34-ps1, Rpl34, Virma, Pin1, Ccdc186, Trmt2a,
Ranbp1, Kif20a, Brd8, Uba5, Acad11, Leng8, Atp5mc1, Anapc4, Vps51, Sf3a3, Fam149b, Ecd, Cnot10, Txndc11, Isy1, Max, Bet1, Tbc1d22a, Dcaf10, Sra1, Pcnp, Golph3, Zbtb40, Tmem167b, Stag1,
Tmem222, Nbr1, Brca1, Slx9, Atp2b4, Sik1, Snrnp200, 1810024B03Rik, G6pc3, Tcerg1, Scamp2, Nip7, Cog8, Edem3, Slc15a4, Aaas, Derl1, Ube2j1, Tmco1, Stxbp4, Slirp, Nrp, Cox11, Alkbh1, Tma16,
Vmp1, Ptrh2, Mrpl1, Uqcc5, Chst12, Lztfl1, 4833420G17Rik, Ppil3, Nif3l1, Hexim2, Mcm7, Ap4m1, Slc25a32, Dcaf13, Ccdc57, Tomm7, Slc39a9, Erh, Sap18b, Sap18, Preb, Zfp408, Tmem107, Parn, Mapkapk5,
Denr, Birc2, Ruvbl1, Wdr75, Cenpu, Chlsn, Phf12, Syvn1, Ube2z, Trnt1, Zfp719, Pdk1, Sec62, Exosc4, Tram1, Mcrip1, Prkcsh, Dus1l, Odad3, Krr1, Anapc11, Alyref, Rwdd2a, Pgm3, Ndufs3,
Kbtbd4, Eif2s1, Atp6v1d, Pdap1, Dnttip1, Bud31, Tbc1d15, Stub1, Nfkbil1, Atp6v1g2, Adrm1, Rraga, Eif4a3, Ssbp1, Wdr43, 2310057M21Rik, Sdad1, Slc35c1, Mxd4, U2surp, Dnajc11, Celsr3, Zcwpw2, Azi2, Rpl10,
Eif1ad, Cct8, Banf1, Mrpl44, Gcc2, Sec61g, Rnmt, Rbm25, Mims1, Ints4, Cnot8, Tent2, Spag7, Itpripl2, Cd300e, 3110040N11Rik, Vps4b, Ift38, 1700037C18Rik, Gm10634, Prcc, Ciao3, Isoc2b, Dysf, Rnaseh1,
Scfd2, Mia2, Dcaf1, Nme7, Ermard, Blzf1, Nsfl1c, Slain2, Pxk, Ndufs7, Mcl1, Pdcd6ip, Neurl4, Chordc1, 2810408A11Rik, Gprin1, Timm10, Rfx1, Npm1, N4bp2, Cdk12, Mcts2, Ppig, Ints12, Gstcd,
Ubap2l, Micos10, Ercc1, Ltap1, Zfp566, Scrt1, Tnpo3, Pdcd7, Dus4l, Cog5, Vta1, Txndc5, Surf6, Ppp1cb, Supt7l, Slc4a1ap, Mrpl35, Eif3b, Ppa1, Lsg1, Timm13, Esyt2, Rcn1, Dpy19l4, Abcf3,
Ubox5, Taco1, Lcorl, Fastkd5, Gpr19, Eef1akmt2, Dpagt1, Vps11, Pdrg1, Mak16, Nans, Dcp1a, Srp54a, Trappc2b, Unk, Brwd1, Sf3b3, Hinfp, Cog4, Zfp146, Smndc1, Banp, Vapa, Efs, Eef2kmt,
Idh1, Golga7, Ppip5k2, Gin1, Psmb3, Pja2, Eif3f, Gtpbp4, Golga1, Dnttip2, Rabgef1, Zfp37, Tufm, Rbm33, Atp7a, Sirt6, Ankrd24, Nup54, Fra10ac1, Cfap54, Mterf1a, Heatr6, Naa40, Pole3, Slc68a2,
Cdr2, 4933430I17Rik, Rab6a, Zc3h6, Odad4, Rabl3, Gtf2e1, Ppp1r15b, Pgk1, Mpzl3, Ubr1, Pcnx3, Map3k11, Ift57, Zfp94, Txndc9, Eif5b, Capn10, Ythdf2, Stoml2, Kctd5, Ttc3, Tiprl, Pigp, Med23,
Mars1, Snrnp70, Ift56, Aasdh, Zfp292, Rwdd1, Mthfr, Clcn6, Ssr4, Mrpl48, Idh3g, Hdx, Gins3, Srsf1, Rnf185, Slc39a3, Rpl32, Cct4, Tob2, Spata45, Pbld2, Hnrnph3, Tmem198, Chpf, Rab18,
Htatsf1, Usp8, Opa1, Cops4, Ubald1, Flad1, Dhx40, Scnm1, Lysmd1, Ilf3, Ppp4r3b, Npm2, Nr1d2, Ppme1, Dapk3, C2cd3, Thrap3, Ints10, Rrbp1, Magoh, Barhl1, Psph, Kbtbd2, Cct6a, Rpl9,
Rnf26, Plekha1, Lias, Gmfb, Fdxr, Cog2, Ufc1, Mtf2, Ddx18, Tex2, Ulk2, Ndufs1, Eef1b2, Xkr7, Trub2, Api5, Fmc1, Tmem203, P3h1, Ndor1, Htra2, AU022252, Nudt5, Cdc123, Senp5,
Cttn, Ap2m1, Saal1, Kif5a, Clcn4, Saysd1, Ndufab1, Uspl1, Sympk, Foxa3, Znhit3, Sec11a, Gtf2ird2, Gnb2, Dnajc16, Tbc1d17, Srek1, Pim1, Mafg, Klhdc4, Eif4e, Akt1s1, Ctnnbl1, Zfp560, Trip4,
Ppp1r37, Pigo, Nuf2, Rad23b, Mnt, Snf8, Mmachc, Ccdc163, Mettl9, Iftap, Ddx56, Tars2, Hspa4, Fam8a1, Dusp12, Cyp20a1, Ubr4, Thoc1, Trim39, Rdh14, Cdk5, Tomt, Tmem161b, Tmem120b, Sass6,
Lamtor1, E4f1, Slc39a11, Nup58, Thumpd3, Mterf1b, Czib, Usp5, Map4k1, Eif3k, Dffb, Cep104, Cdca3, P4ha1, Utp25, Aacs, A430005L14Rik, Gale, 9430015G10Rik, Atf6, Timm9, Selenof, Rlim, Hs2st1, Akap1,
2700049A03Rik, Spout1, Aldh1l2, Zfp623, Vps52, Tcf25, Supt5, Rps18, P4ha2, Mrps33, Man1b1, Fbxl19, Lars2, Gpr107, Gorab, Tmem41b, Pradc1, Cct7, Appl2, Taf5, Mtmr2, Mgat1, Get1, Dvl3, Snrpd3,
Mrps31, Mrpl30, Mitd1, Gucd1, Dmap1, Snx12, Rpl22, Mfrp, Gatad2a, Dhrs7b, Clasp1, C1qtnf5, Bod1l, Sf3a1, Dido1, Ccdc157, Zfp622, Ywhae, Orc5, Hlcs, Galk2, Cops2, Cdc37, Aatf, Prkab1,
Arpc5l, Rtraf, Raf1, Mapk14, Gosr1, Top3a, Spart, Smcr8, Kcnk1, Ddx42, Ccdc47, Rapgef6, Ormdl3, Snrpe, Tfpt, Prpf31, Ncbp3, Slc36a2, Ccdc174, Atg101, Xrn1, Ndufb5, Mrpl47, Arap1, Tada2a,
Ppil4, Klhl20, Cep112, Arih1, Tmx4, Pold3, Stat3, Tspan13, Ptpn11, Lig3, Itgb3bp, Gga1, Efcab7, Htt, Ddx52, Dync2i2, Ubn2, Slc39a10, Naxd, Lrrc56, Ptprf, Hras, Gm12500, Exosc8, Coa4,
Aurkaip1, Ampd2, Alg5, Tbcd, Zfp668, Zfp180, Ssna1, Anapc2, Zfp865, Xpo6, Dynlt2b, Stk25, Septin7, Rnf166, Psmb6, Mcts1, H13, Ctu2, Cox7a2, Cog1, Atxn7l2, Zcchc7, Zc3h18, Polq, Zfp869,
Stx16, Rab5if, Cd2bp2, Usp32, Smug1, Sec61b, Mthfd2, Alg2, Tpd52, Snai1, Smg8, Mrpl34, Abhd8, Ublcp1, Sphk2, Rpl18, Eif3d, Abhd18, Kmt5b, Tbc1d7, Erdr1x, Capn15, Wdpcp, Uchl5, Supv3l1,
Ro60, Mdh1, Mageh1, Fkbp7, Tpm3, Slc26a2, Rps19, Qtrt2, Clint1, Cflar, Ccdc191, Zfp383, Swi5, Sugp2, Golga2, Armc6, Iqsec3, Btbd8, Yars1, Tmem101, Tecpr2, S100pbp, Hnrnph1, Glg1, Dnmbp

Factor: Creb3l2 (cAMP responsive element binding protein 3-like 2)
